Organism: Mus musculus
Source: Gene Ontology annotations
Aspect: biological process
Evidence codes: IBA biological aspect of ancestor; IDA direct assay; IMP mutant phenotype; ISO sequence orthology

Genes annotated directly (6):
- Fas: acts upstream of or within, IDA PMID:12702495; IMP (occurs in T cell) PMID:7602121; IMP (occurs in T cell) PMID:8640868 | involved in, IBA
- Il2ra (interleukin 2 receptor, alpha chain): acts upstream of or within, IMP (occurs in T cell) PMID:7584142
- Rps6 (ribosomal protein S6): acts upstream of or within, IMP PMID:16357222
- Akt1 (Akt serine/threonine kinase 1): acts upstream of or within, ISO PMID:14749367
- Siva1 (SIVA1, apoptosis-inducing factor): involved in, IBA; ISO
- Dnaja3 (DnaJ heat shock protein family (Hsp40) member A3): acts upstream of or within, IMP PMID:15879105

GO term: activation-induced cell death of T cells
A T cell apoptotic process that occurs towards the end of the expansion phase following the initial activation of mature T cells by antigen and is triggered by T cell receptor stimulation and signals transmitted via various surface-expressed members of the TNF receptor family such as Fas ligand, Fas, and TNF and the p55 and p75 TNF receptors.
Identifier: GO:0006924
Synonyms: activation-induced cell death of T lymphocytes; activation-induced cell death of T-cells; activation-induced cell death of T-lymphocytes
Parent terms: is a T cell apoptotic process; part of T cell homeostasis
